Organism: Drosophila melanogaster
Source: Gene Ontology annotations
Aspect: biological process
Evidence codes: IBA biological aspect of ancestor; IEA electronic annotation; IMP mutant phenotype; ISS sequence or structural similarity

Genes annotated directly (14):
- Nop17l (Nop17 like): involved in, IEA
- Dnaaf4: involved in, IMP PMID:35873488
- CG13202 (uncharacterized protein): involved in, IEA
- Dnaaf6: involved in, IMP PMID:35873488; IEA; IBA
- Spag1: involved in, ISS
- CCDC151 (Coiled-coil domain containing protein 151): involved in, ISS PMID:24067530
- l(2)41Ab (lethal (2) 41Ab): involved in, ISS
- CG10510 (uncharacterized protein): involved in, IEA; IBA
- CG10958 (uncharacterized protein): involved in, IEA; IBA
- CG7568 (uncharacterized protein): involved in, ISS; IBA
- CG34297 (uncharacterized protein): involved in, IBA
- CG30259 (uncharacterized protein): involved in, IEA; IBA
- CG6980 (uncharacterized protein): involved in, IBA
- Dnaaf3: involved in, IMP PMID:34553759; IEA; IBA

Further genes annotated to more specific terms (21):
Dnah3, Zmynd10, Dhc62B, CG1571, mmm, kl-2, ODA-Dnal1, CG10839, Dnai2, tilB, Dnaaf5, Dhc1, Dhc98D, CG10859, Ccdc114, Ccdc39, tous, CG9313, kl-3, Dnali1, Dhc36C

GO term: axonemal dynein complex assembly
The aggregation, arrangement and bonding together of a set of components to form an axonemal dynein complex, a dynein complex found in eukaryotic cilia and flagella, in which the motor domain heads interact with adjacent microtubules to generate a sliding force which is converted to a bending motion.
Identifier: GO:0070286
Synonyms: dynein arm assembly
Parent terms: is a protein-containing complex assembly; part of axoneme assembly
Child terms with annotated genes: outer dynein arm assembly (12); inner dynein arm assembly (13)
